JNK/MAPK pathway
Homo sapiens, Enrichr library BioPlanet 2019

Set type: genes taking part in a curated pathway
Resource: https://tripod.nih.gov/bioplanet/

Genes (53):
ATF2, BORCS8-MEF2B, CDC42, DLD, DUSP10, DUSP16, DUSP4, DUSP6, ERBB3, ERBB4, GAB1, GADD45A, GCK, HNRNPK, IL1R1, JUN, MAP2K4, MAP2K5, MAP2K7, MAP3K1, MAP3K10, MAP3K11, MAP3K12, MAP3K13, MAP3K14,
MAP3K15, MAP3K2, MAP3K20, MAP3K3, MAP3K4, MAP3K5, MAP3K7, MAP3K9, MAPK10, MAPK15, MAPK7, MAPK8, MAPK9, MEF2A, MEF2C, MEF2D, NFATC3, RAC1, RAC2, RAC3, SHC1, SHC2, SHC3, SHC4, TAB1,
TAB2, TP53, TRAF6
